Warburg Effect
Homo sapiens, PathWhiz, Enrichment Map gene sets

Identifier: PW000630

Genes (45):
- ACO1 (aconitase 1)
- ACO2 (aconitase 2)
- ALDOB (aldolase, fructose-bisphosphate B)
- CS (citrate synthase)
- DHTKD1 (dehydrogenase E1 and transketolase domain containing 1)
- DLAT (dihydrolipoamide S-acetyltransferase)
- DLD (dihydrolipoamide dehydrogenase)
- DLST (dihydrolipoamide S-succinyltransferase)
- ENO1 (enolase 1)
- FH (fumarate hydratase)
- G6PD (glucose-6-phosphate dehydrogenase)
- GAPDH (glyceraldehyde-3-phosphate dehydrogenase)
- GLS2 (glutaminase 2)
- GLUD1 (glutamate dehydrogenase 1)
- GPI (glucose-6-phosphate isomerase)
- HK2 (hexokinase 2)
- IDH1 (isocitrate dehydrogenase (NADP(+)) 1)
- IDH3A (isocitrate dehydrogenase (NAD(+)) 3 catalytic subunit alpha)
- IDH3B (isocitrate dehydrogenase (NAD(+)) 3 non-catalytic subunit beta)
- IDH3G (isocitrate dehydrogenase (NAD(+)) 3 non-catalytic subunit gamma)
- LDHA (lactate dehydrogenase A)
- MDH1 (malate dehydrogenase 1)
- MPC1 (mitochondrial pyruvate carrier 1)
- PC (pyruvate carboxylase)
- PDHA1 (pyruvate dehydrogenase E1 subunit alpha 1)
- PDHB (pyruvate dehydrogenase E1 subunit beta)
- PFKL (phosphofructokinase, liver type)
- PGAM2 (phosphoglycerate mutase 2)
- PGD (phosphogluconate dehydrogenase)
- PGK1 (phosphoglycerate kinase 1)
- PGLS (6-phosphogluconolactonase)
- PKLR (pyruvate kinase L/R)
- PKM (pyruvate kinase M1/2)
- RPIA (ribose 5-phosphate isomerase A)
- SDHA (succinate dehydrogenase complex flavoprotein subunit A)
- SDHB (succinate dehydrogenase complex iron sulfur subunit B)
- SDHC (succinate dehydrogenase complex subunit C)
- SDHD (succinate dehydrogenase complex subunit D)
- SLC16A1 (solute carrier family 16 member 1)
- SLC1A5 (solute carrier family 1 member 5)
- SLC2A2 (solute carrier family 2 member 2)
- SUCLG1 (succinate-CoA ligase GDP/ADP-forming subunit alpha)
- SUCLG2 (succinate-CoA ligase GDP-forming subunit beta)
- TALDO1 (transaldolase 1)
- TKT (transketolase)
